Organism: Schizosaccharomyces pombe
Source: PomBase single-locus phenotype annotations

Genes whose perturbation gives this phenotype (3):
- pab2 (poly(A)-binding protein Pab2): pab2delta (deletion, microscopy) PMID:32012158
- red1 (protein Red1): red1-delta2-195 (partial_amino_acid_deletion, Not assayed or wild type, microscopy) PMID:32012158; red1delta (deletion, microscopy) PMID:32012158; red1-H637I (amino_acid_mutation, Not assayed or wild type, microscopy) PMID:21317872
- rrp6 (exosome 3'-5' exoribonuclease subunit Rrp6): rrp6delta (deletion, microscopy) PMID:32012158

Phenotype: normal protein localization to nuclear exosome focus during vegetative growth
A cell phenotype observed in the vegetative growth phase of the life cycle in which the localization of a protein to nuclear exosome foci is normal (i.e. indistinguishable from wild type). Nuclear exosome foci, also called Mmi1 foci, are small structures that form within the nucleus, and contain proteins involved in degrading meiosis-specific RNAs during the mitotic cell cycle, such as Mmi1, Iss10, and Red1.
Identifier: FYPO:0006080
Synonyms: normal protein localisation to nuclear exosome focus during vegetative growth; normal protein localization to Mmi1 focus during vegetative growth; normal protein localization to Mmi1 nuclear focus during vegetative growth; normal protein localization to nuclear exosome foci during vegetative growth
Parent terms: is a normal protein localization during vegetative growth
